# LINC00545

Organism: Homo sapiens
Source: Enrichr library lncHUB lncRNA Co-Expression
Set type: genes whose expression correlates most with the named gene across public RNA-seq samples
Resource: https://amp.pharm.mssm.edu/lnchub/

Genes (100):
- LIN28A (lin-28 RNA binding posttranscriptional regulator A)
- OLFML1 (olfactomedin like 1)
- PGM1 (phosphoglucomutase 1)
- PITX3 (paired like homeodomain 3)
- SGCA (sarcoglycan alpha)
- NODAL (nodal growth differentiation factor)
- OR4F4 (olfactory receptor family 4 subfamily F member 4)
- UPK3B (uroplakin 3B)
- BMP1 (bone morphogenetic protein 1)
- MYH3 (myosin heavy chain 3)
- MYL11 (myosin light chain 11)
- PTPRQ (protein tyrosine phosphatase receptor type Q)
- MYMK (myomaker, myoblast fusion factor)
- CDX4 (caudal type homeobox 4)
- MSC (musculin)
- ITLN1 (intelectin 1)
- FOLR2 (folate receptor beta)
- CD300LD (CD300 molecule like family member d)
- CCDC80 (coiled-coil domain containing 80)
- ZNF668 (zinc finger protein 668)
- ADAMTS14 (ADAM metallopeptidase with thrombospondin type 1 motif 14)
- ARHGAP28 (Rho GTPase activating protein 28)
- TEAD4 (TEA domain transcription factor 4)
- LINC02881 (long independently transcribed non-coding RNA 2881)
- GJD4 (gap junction protein delta 4)
- LRRC17 (leucine rich repeat containing 17)
- CD248 (CD248 molecule)
- UBE3B (ubiquitin protein ligase E3B)
- HSD3B1 (hydroxy-delta-5-steroid dehydrogenase, 3 beta- and steroid delta-isomerase 1)
- TNNT2 (troponin T2, cardiac type)
- FBXL13 (F-box and leucine rich repeat protein 13)
- CDH15 (cadherin 15)
- CLDN15 (claudin 15)
- P4HA2 (prolyl 4-hydroxylase subunit alpha 2)
- EBF3 (EBF transcription factor 3)
- MYO1H (myosin IH)
- CCL7 (C-C motif chemokine ligand 7)
- EEF1AKMT3 (EEF1A lysine methyltransferase 3)
- OR4F5 (olfactory receptor family 4 subfamily F member 5)
- CRIPTO (cripto, EGF-CFC family member)
- GPX8 (glutathione peroxidase 8 (putative))
- DIRC1 (disrupted in renal carcinoma 1)
- AMBN (ameloblastin)
- KCTD10 (potassium channel tetramerization domain containing 10)
- BDKRB1 (bradykinin receptor B1)
- ABHD12B (abhydrolase domain containing 12B)
- CALB2 (calbindin 2)
- MYL4 (myosin light chain 4)
- VASH2 (vasohibin 2)
- HAS1 (hyaluronan synthase 1)
- RCN3 (reticulocalbin 3)
- ACTC1 (actin alpha cardiac muscle 1)
- FITM1 (fat storage inducing transmembrane protein 1)
- CMKLR2 (chemerin chemokine-like receptor 2)
- C1orf105 (chromosome 1 open reading frame 105)
- GAS1 (growth arrest specific 1)
- TSFM (Ts translation elongation factor, mitochondrial)
- CHRND (cholinergic receptor nicotinic delta subunit)
- METTL1 (methyltransferase 1, tRNA methylguanosine)
- OR4F17 (olfactory receptor family 4 subfamily F member 17)
- GBX2 (gastrulation brain homeobox 2)
- FJX1 (four-jointed box kinase 1)
- FIBCD1 (fibrinogen C domain containing 1)
- HTRA3 (HtrA serine peptidase 3)
- CHRNA1 (cholinergic receptor nicotinic alpha 1 subunit)
- TNNC2 (troponin C2, fast skeletal type)
- HOXB1 (homeobox B1)
- HOXC6 (homeobox C6)
- CPA4 (carboxypeptidase A4)
- METTL25 (methyltransferase like 25)
- RAPSN (receptor associated protein of the synapse)
- CCIN (calicin)
- SBK2 (SH3 domain binding kinase family member 2)
- SSTR4 (somatostatin receptor 4)
- FLNC (filamin C)
- PROCR (protein C receptor)
- MEDAG (mesenteric estrogen dependent adipogenesis)
- C1S (complement C1s)
- C1R (complement C1r)
- TRIML2 (tripartite motif family like 2)
- HRC (histidine rich calcium binding protein)
- P3H1 (prolyl 3-hydroxylase 1)
- CHRNG (cholinergic receptor nicotinic gamma subunit)
- MYOD1 (myogenic differentiation 1)
- MPP4 (MAGUK p55 scaffold protein 4)
- ASCL4 (achaete-scute family bHLH transcription factor 4)
- MYF5 (myogenic factor 5)
- ITLN2 (intelectin 2)
- GFPT2 (glutamine--fructose-6-phosphate transaminase 2)
- EFEMP1 (EGF-like fibulin extracellular matrix protein 1)
- PTGIS (prostaglandin I2 synthase)
- CAV3 (caveolin 3)
- MAD2L2 (mitotic arrest deficient 2 like 2)
- ZSCAN10 (zinc finger and SCAN domain containing 10)
- TIMP1 (TIMP metallopeptidase inhibitor 1)
- MYOG (myogenin)
- RPS20 (ribosomal protein S20)
- ATP2B1 (ATPase plasma membrane Ca2+ transporting 1)
- LOXL1 (lysyl oxidase like 1)
- TNFRSF8 (TNF receptor superfamily member 8)
